Organism: Homo sapiens
Source: Enrichr library Rare Diseases GeneRIF Gene Lists
Set type: genes associated with a disease
Resource: https://www.ncbi.nlm.nih.gov/gene/about-generif

Genes (50):
- MSH4 (mutS homolog 4)
- HLA-DRB1 (major histocompatibility complex, class II, DR beta 1)
- PGRMC1 (progesterone receptor membrane component 1)
- BRCA2 (BRCA2 DNA repair associated)
- CLPP (caseinolytic mitochondrial matrix peptidase proteolytic subunit)
- MT-CO1 (mitochondrially encoded cytochrome c oxidase I)
- SPIDR (scaffold protein involved in DNA repair)
- HLA-DQA1 (major histocompatibility complex, class II, DQ alpha 1)
- KCND2 (potassium voltage-gated channel subfamily D member 2)
- MSH5 (mutS homolog 5)
- EIF4ENIF1 (eukaryotic translation initiation factor 4E nuclear import factor 1)
- AMH (anti-Mullerian hormone)
- ACSL6 (acyl-CoA synthetase long chain family member 6)
- PSMC3IP (PSMC3 interacting protein)
- HSD17B4 (hydroxysteroid 17-beta dehydrogenase 4)
- AIRE (autoimmune regulator)
- RCBTB1 (RCC1 and BTB domain containing protein 1)
- NUP107 (nucleoporin 107)
- BMP15 (bone morphogenetic protein 15)
- SYCE1 (synaptonemal complex central element protein 1)
- NR5A1 (nuclear receptor subfamily 5 group A member 1)
- HLA-DQB1 (major histocompatibility complex, class II, DQ beta 1)
- HELQ (helicase, POLQ like)
- PANX1 (pannexin 1)
- FANCM (FA complementation group M)
- PTEN (phosphatase and tensin homolog)
- TWNK (twinkle mtDNA helicase)
- FOXL2 (forkhead box L2)
- GREM1 (gremlin 1, DAN family BMP antagonist)
- INHA (inhibin subunit alpha)
- EDEM1 (ER degradation enhancing alpha-mannosidase like protein 1)
- BRCA1 (BRCA1 DNA repair associated)
- STAG3 (STAG3 cohesin complex component)
- DIAPH2 (diaphanous related formin 2)
- MCM9 (minichromosome maintenance 9 homologous recombination repair factor)
- AR (androgen receptor)
- MIR449B (microRNA 449b)
- LARS2 (leucyl-tRNA synthetase 2, mitochondrial)
- FSHR (follicle stimulating hormone receptor)
- H19 (H19 imprinted maternally expressed transcript)
- NOBOX (NOBOX oogenesis homeobox)
- CLDN14 (claudin 14)
- SGO2 (shugoshin 2)
- LMNA (lamin A/C)
- FMR1 (fragile X messenger ribonucleoprotein 1)
- FOXE1 (forkhead box E1)
- CXCL12 (C-X-C motif chemokine ligand 12)
- MCM8 (minichromosome maintenance 8 homologous recombination repair factor)
- NANOS3 (nanos C2HC-type zinc finger 3)
- STAR (steroidogenic acute regulatory protein)

Gene list: Ovarian insufficiency familial
